# Abnormal nerve conduction velocity

Organism: Homo sapiens
Source: Human Phenotype Ontology gene annotations

Genes with this phenotype in their diseases (5):
- ATXN1 (ataxin 1): Spinocerebellar ataxia type 1 (ORPHA:98755, frequent)
- GJB1 (gap junction protein beta 1): X-linked Charcot-Marie-Tooth disease type 1 (ORPHA:101075, very frequent)
- IDUA (alpha-L-iduronidase): Scheie syndrome (ORPHA:93474, very frequent); Hurler syndrome (ORPHA:93473, occasional); Hurler-Scheie syndrome (ORPHA:93476, frequent)
- PGAM2 (phosphoglycerate mutase 2): Glycogen storage disease due to phosphoglycerate mutase deficiency (ORPHA:97234)
- PRPS1 (phosphoribosyl pyrophosphate synthetase 1): X-linked Charcot-Marie-Tooth disease type 5 (ORPHA:99014, very frequent)

Genes in whose patients this phenotype was looked for and not seen (14):
- HSPB8 (heat shock protein family B (small) member 8): myopathy, myofibrillar, 13, with rimmed vacuoles (OMIM:621078, 0/2)
- DARS2 (aspartyl-tRNA synthetase 2, mitochondrial): Charcot-Marie-tooth disease axonal type 2LL (OMIM:621485, 0/1)
- PRDX3 (peroxiredoxin 3): spinocerebellar ataxia, autosomal recessive 32 (OMIM:619862, 0/5)
- TRIM63 (tripartite motif containing 63): hypertrophic cardiomyopathy 31 (OMIM:621270, 0/1)
- LGI1 (leucine rich glioma inactivated 1): developmental and epileptic encephalopathy 121 (OMIM:621475, 0/2)
- PPFIA3 (PPFI scaffold protein A3): PPFIA3-related neurodevelopmental disorder (OMIM:621122, 0/1)
- COL6A1 (collagen type VI alpha 1 chain): Bethlem myopathy 1A (OMIM:158810, 0/1)
- PACSIN3 (protein kinase C and casein kinase substrate in neurons 3): congenital myopathy 27 (OMIM:621343, 0/1)
- DST : congenital myopathy 29 (OMIM:621510, 0/9)
- RAI1 : Smith-Magenis syndrome (OMIM:182290, 0/11)
- TUBA4A (tubulin alpha 4a): congenital myopathy 26 (OMIM:621225, 0/2)
- NOTCH3 (notch receptor 3): autosomal recessive cerebral arteriopathy with subcortical infarcts and leukoencephalopathy 1 (OMIM:621295, 0/1)
- DTNA (dystrobrevin alpha): myopathy with myalgia, increased serum creatine kinase, and with or without episodic rhabdomyolysis 2 (OMIM:620971, 0/2)
- SCN9A : channelopathy-associated congenital insensitivity to pain, autosomal recessive (OMIM:243000, 0/6)

Further genes annotated to more specific terms (116):
- DNM2 (dynamin 2)
- RAI1 (retinoic acid induced 1)
- EGR2 (early growth response 2)
- DCAF8 (DDB1 and CUL4 associated factor 8)
- MTRFR (mitochondrial translation release factor in rescue)
- MATR3 (matrin 3)
- CTDP1 (CTD phosphatase 1)
- DST (dystonin)
- DHX16 (DEAH-box helicase 16)
- IGHMBP2 (immunoglobulin mu DNA binding protein 2)
- FXN (frataxin)
- HPDL (4-hydroxyphenylpyruvate dioxygenase like)
- BAG3 (BAG cochaperone 3)
- SACS (sacsin molecular chaperone)
- GARS1 (glycyl-tRNA synthetase 1)
- HYCC1 (hyccin PI4KA lipid kinase complex subunit 1)
- DEGS1 (delta 4-desaturase, sphingolipid 1)
- BSCL2 (BSCL2 lipid droplet biogenesis associated, seipin)
- UQCRC1 (ubiquinol-cytochrome c reductase core protein 1)
- MTMR2 (myotubularin related protein 2)
- ATXN10 (ataxin 10)
- NDRG1 (N-myc downstream regulated 1)
- SLC25A15 (solute carrier family 25 member 15)
- TRIM2 (tripartite motif containing 2)
- CYP27A1 (cytochrome P450 family 27 subfamily A member 1)
- PDK3 (pyruvate dehydrogenase kinase 3)
- NEFL (neurofilament light chain)
- KIF1A (kinesin family member 1A)
- PLEKHG5 (pleckstrin homology and RhoGEF domain containing G5)
- LAMA2 (laminin subunit alpha 2)
- SORD (sorbitol dehydrogenase)
- LYST (lysosomal trafficking regulator)
- TDP1 (tyrosyl-DNA phosphodiesterase 1)
- ARSA (arylsulfatase A)
- VCP (valosin containing protein)
- SLC12A6 (solute carrier family 12 member 6)
- FBXO38 (F-box protein 38)
- SPTLC1 (serine palmitoyltransferase long chain base subunit 1)
- MYH14 (myosin heavy chain 14)
- YME1L1 (YME1 like 1 ATPase)
- SOX10 (SRY-box transcription factor 10)
- LITAF (lipopolysaccharide induced TNF factor)
- POLG (DNA polymerase gamma, catalytic subunit)
- HSD17B4 (hydroxysteroid 17-beta dehydrogenase 4)
- ERCC3 (ERCC excision repair 3, TFIIH core complex helicase subunit)
- HSPB1 (heat shock protein family B (small) member 1)
- TPI1 (triosephosphate isomerase 1)
- FIG4 (FIG4 phosphoinositide 5-phosphatase)
- PRX (periaxin)
- ABHD12 (abhydrolase domain containing 12, lysophospholipase)
- LRSAM1 (leucine rich repeat and sterile alpha motif containing 1)
- ATP7B (ATPase copper transporting beta)
- SPTLC2 (serine palmitoyltransferase long chain base subunit 2)
- RETREG1 (reticulophagy regulator 1)
- PNKP (polynucleotide kinase 3'-phosphatase)
- ITPR3 (inositol 1,4,5-trisphosphate receptor type 3)
- FGD4 (FYVE, RhoGEF and PH domain containing 4)
- ATP11A (ATPase phospholipid transporting 11A)
- CNTNAP1 (contactin associated protein 1)
- KIF1B (kinesin family member 1B)
- TBC1D20 (TBC1 domain family member 20)
- NOTCH2NLC (notch 2 N-terminal like C)
- LIG3 (DNA ligase 3)
- RAB7A (RAB7A, member RAS oncogene family)
- MPZ (myelin protein zero)
- NEU1 (neuraminidase 1)
- SIGMAR1 (sigma receptor chaperone 1)
- SAMD9L (sterile alpha motif domain containing 9 like)
- PNPT1 (polyribonucleotide nucleotidyltransferase 1)
- SCN9A (sodium voltage-gated channel alpha subunit 9)
- KLC4 (kinesin light chain 4)
- SBF1 (SET binding factor 1)
- SUCLA2 (succinate-CoA ligase ADP-forming subunit beta)
- LMNA (lamin A/C)
- RRM2B (ribonucleotide reductase regulatory TP53 inducible subunit M2B)
- REEP1 (receptor accessory protein 1)
- ARHGEF10 (Rho guanine nucleotide exchange factor 10)
- DNAJC3 (DnaJ heat shock protein family (Hsp40) member C3)
- FDXR (ferredoxin reductase)
- LTBP3 (latent transforming growth factor beta binding protein 3)
- SETX (senataxin)
- MORC2 (MORC family CW-type zinc finger 2)
- PLA2G6 (phospholipase A2 group VI)
- PMP22 (peripheral myelin protein 22)
- NGLY1 (N-glycanase 1)
- CHCHD10 (coiled-coil-helix-coiled-coil-helix domain containing 10)
- ARHGAP19 (Rho GTPase activating protein 19)
- ERCC8 (ERCC excision repair 8, CSA ubiquitin ligase complex subunit)
- NFASC (neurofascin)
- SCP2 (sterol carrier protein 2)
- PEX6 (peroxisomal biogenesis factor 6)
- PSAP (prosaposin)
- MFF (mitochondrial fission factor)
- GJC2 (gap junction protein gamma 2)
- AIFM1 (apoptosis inducing factor mitochondria associated 1)
- FBLN5 (fibulin 5)
- MFN2 (mitofusin 2)
- JPH1 (junctophilin 1)
- HK1 (hexokinase 1)
- NALCN (sodium leak channel, non-selective)
- FBN1 (fibrillin 1)
- WNK1 (WNK lysine deficient protein kinase 1)
- GALC (galactosylceramidase)
- FLVCR1 (FLVCR choline and heme transporter 1)
- AARS1 (alanyl-tRNA synthetase 1)
- ERCC6 (ERCC excision repair 6, chromatin remodeling factor)
- MED25 (mediator complex subunit 25)
- PLP1 (proteolipid protein 1)
- YARS1 (tyrosyl-tRNA synthetase 1)
- SH3TC2 (SH3 domain and tetratricopeptide repeats 2)
- GDAP1 (ganglioside induced differentiation associated protein 1)
- CCT5 (chaperonin containing TCP1 subunit 5)
- PTRH2 (peptidyl-tRNA hydrolase 2)
- GFM2 (GTP dependent ribosome recycling factor mitochondrial GFM2)
- SBF2 (SET binding factor 2)
- TYMP (thymidine phosphorylase)

Identifier: HP:0040129
Synonyms: Abnormal nerve conduction; Abnormal nerve conduction velocities; Nerve conduction abnormalities
Parent terms: is a Abnormality of peripheral nerve conduction
Child terms with annotated genes: Decreased nerve conduction velocity (115); Abnormal motor nerve conduction velocity (69); Abnormal sensory nerve conduction velocity (30)
